Cell type: Myeloid cell, Undefined, Colorectal cancer liver metastasis
Species: Homo sapiens
Database: CellMarker 2.0
Cell Ontology: CL:0000763
Papers: Spatiotemporal Immune Landscape of Colorectal Cancer Liver Metastasis at Single-Cell Level. Cancer discovery 2021 (PMID 34417225)
Tissue: Undefined
Condition: Colorectal cancer liver metastasis

Marker genes (1):
- LYZ (lysozyme): experiment (PMID 34417225)
